Canavan Disease
Mus musculus, SMPDB, Enrichment Map gene sets

Identifier: SMP0000175
Note: members projected from human orthologs

Genes (14):
Nars1 Asrgl1 Ass1 Aspa Asl Ddo Abat Cad Adss1 Gad1 Il4i1 Adsl Asns Dars1
